Organism: Homo sapiens
Source: Enrichr library PFOCR Pathways 2023
Set type: genes read from a pathway figure of a published paper
Resource: https://pfocr.wikipathways.org/

Genes (11):
- STAT6 (signal transducer and activator of transcription 6)
- SMAD2 (SMAD family member 2)
- WNT5A (Wnt family member 5A)
- TGFB1 (transforming growth factor beta 1)
- TGFB3 (transforming growth factor beta 3)
- VEGFA (vascular endothelial growth factor A)
- ANGPTL4 (angiopoietin like 4)
- VEGFC (vascular endothelial growth factor C)
- TGFA (transforming growth factor alpha)
- SPHK1 (sphingosine kinase 1)
- WNT5B (Wnt family member 5B)

Gene set: PMC6830879 F4
Study: PMC6830879
